Organism: Homo sapiens
Source: Enrichr library Rare Diseases AutoRIF Gene Lists
Set type: genes associated with a disease
Resource: https://amp.pharm.mssm.edu/geneshot/

Genes (11):
IBA57, BOLA3, LIPT1, PDHA1, PDC, GCK, LIAS, DLD, DLST, NFU1, CCM2

Gene list: Alpha-ketoglutarate dehydrogenase deficiency
